Phosphodiesterase 1B (PDE1B)
Therapeutic Target Database, patented-recorded target

Gene: PDE1B
Synonyms: PDES1B; PDE1B1; CamPDE 1B; Cam-PDE 1B; Calcium/calmodulindependent 3',5'cyclicnucleotide phosphodiesterase 1B; Calcium/calmodulin-dependent 3',5'-cyclic nucleotide phosphodiesterase 1B; 63 kDa CamPDE; 63 kDa Cam-PDE
Class: Phosphoric diester hydrolase
EC number: EC 3.1.4.17
Function: Has a preference for cGMP as a substrate. Cyclic nucleotide phosphodiesterase with a dual-specificity for the second messengers cAMP and cGMP, which are key regulators of many important physiological processes.

Drugs by highest clinical status
Patented: US10034861, Example 165 (inhibitor); US10092575, Example 101 (inhibitor); US10034861, Example 164 (inhibitor); AC1MOZOL (inhibitor); US9073936, 1 (inhibitor); US9073936, 2 (inhibitor); US10092575, Example 158 (inhibitor); AC1LDDOQ (inhibitor); US10034861, Example 1 (inhibitor); US10092575, Example 141 (inhibitor); US9073936, 3 (inhibitor)
Investigative: IC-041 (inhibitor); SCH51866 (inhibitor)
